pigment cell development
Homo sapiens, Gene Ontology annotations

The process whose specific outcome is the progression of a pigment cell over time, from its formation to the mature structure. Cell development does not include the steps involved in committing a cell to a pigment cell fate.

Identifier: GO:0070285
Parent terms: is a cell development; part of pigment cell differentiation
Aspect: biological process
Evidence codes: IEA electronic annotation; ISS sequence or structural similarity

Genes annotated directly (2):
- ADAMTS20 (ADAM metallopeptidase with thrombospondin type 1 motif 20): involved in, ISS; IEA
- ADAMTS9 (ADAM metallopeptidase with thrombospondin type 1 motif 9): involved in, ISS; IEA
